# CAPTOPRIL

Organism: Homo sapiens
Source: Enrichr library DGIdb Drug Targets 2024
Set type: protein targets of a drug or compound
Resource: https://dgidb.org/

Genes (11):
EHMT2, SERPINE1, DPP4, PIK3CG, CYP19A1, GNRH1, ACE, MYO9B, MMP12, NOS2, SST
